microRNA set: response to denervation involved in regulation of muscle adaptation
Species: Homo sapiens
Database: miEAA, miRPathDB GO Biological process mature

microRNAs (1):
hsa-miR-206
